Organism: Rattus norvegicus
Source: Gene Ontology annotations
Aspect: biological process
Evidence codes: IBA biological aspect of ancestor; IEA electronic annotation; ISO sequence orthology; ISS sequence or structural similarity

Genes annotated directly (7):
- Agr2 (anterior gradient 2, protein disulphide isomerase family member): acts upstream of or within, ISO
- Dnajc10 (DnaJ heat shock protein family (Hsp40) member C10): involved in, IEA; ISS; ISO
- Dnajc3 (DnaJ heat shock protein family (Hsp40) member C3): involved in, IBA
- Ero1a: involved in, IEA; IBA
- Ero1b: involved in, IEA; IBA; ISO
- Erp29: involved in, IBA
- P4hb (prolyl 4-hydroxylase subunit beta): involved in, IEA; ISO

Shown not to apply (1):
- Vapa (VAMP associated protein A): involved in, ISO

GO term: protein folding in endoplasmic reticulum
A protein folding process that takes place in the endoplasmic reticulum (ER). Secreted, plasma membrane and organelle proteins are folded in the ER, assisted by chaperones and foldases (protein disulphide isomerases), and additional factors required for optimal folding (ATP, Ca2+ and an oxidizing environment to allow disulfide bond formation).
Identifier: GO:0034975
Synonyms: oxidative protein folding; protein folding in ER
Parent terms: is a protein folding
